Organism: Homo sapiens
Source: Harmonizome dataset TISSUES Text-mining Tissue Protein Expression Evidence Scores
Set type: tissue
Association: protein-tissue associations from automated text-mining of biomedical literature
Measurement: association by text-mining

Genes (299):
DNAJC22 GUSB NSMCE2 MNX1 ATN1 TRPC4AP AXIN2 ZFP62 PSMD3 MYB H4C9 H4C14 H4C15 H4C8 H4C6 H4C3 H4C11 H4C12 H4C2 H4C4 H4C5 H4C1 H4C16 H4C13 NARS2
KTI12 IGSF9 COX5B LAX1 AGO1 CHAF1A PLAGL2 GRWD1 NR2F6 ELF2 HMGA2 CRNKL1 MOB1B PTGDR RDM1 AGO4 FAR1 SS18L1 NAA15 NUDC LARS1 CUL2 DEFB1 SEPTIN3 PCK2
FAF2 SAMD9L MOB1A DUT DNAH14 DNAH12 POLQ ADI1 DNAH5 GSAP CYCS MED25 RPL27 STYX DDB2 UGP2 H2AC7 H2AC14 RPL27A H2AC12 H2AJ COPS2 MACROH2A2 H2AC17 H2AB2
H2AB1 H2AZ2 GLDC H2AC11 PCK1 H2AC4 RNF31 H2AC8 AGPS TRIM9 H3-7 DNAH9 MACROH2A1 ZC3H12D NR1H3 H3-3A H3-3B H2AX AASDHPPT TMBIM6 H1-8 SMC5 PAPSS1 PDCL3 DYNC1H1
INPP1 ABI3 NFYA RPA1 RPL34 BARD1 NR1D1 DICER1 HMX3 RAB28 ZNF346 DUSP12 ECI2 EIF3H CCND3 ALDH6A1 SNRK PEBP1 STOML2 SECISBP2 PIN4 UBN1 RPAP3 ELP2 OPA3
DDB1 SLC4A9 CDKN2A MUSTN1 EXOC7 BRD1 RPS18P12 RPS18 CCNB1 DUSP8 RPS16 TOB1 NLRX1 AKTIP ORM2 LAMB1 GOLPH3 HLA-DPA1 HK1 VARS1 ELF4 NYX GZMM PRKN SLC25A1
FEN1 DNA2 ADD3 ID1 PAOX ZFR STK16 RPS3 BBOX1 BUB3 PRODH CILK1 DDOST MAP2K4 CDK8 PIWIL1 YME1L1 SKP1 NFYB MECOM HES4 CLPP POLB ALDH18A1 DNPH1
LEFTY1 UNG KLF10 TNP1 YJU2B TSPAN16 GCAT ADD2 PLEKHB1 PTDSS1 ATG4C REXO1L1P APEX1 CDC27 ERN1 CNOT1 DCTD POLR2A ADGRL4 TFAP2A ALS2 KCNA1 TPR ATM TECR
CDC5L TUBA1A XCL1 DNMT3B ADGRL1 ZKSCAN7 USH1C TOX NR3C1 TMPRSS11D TBP INPP5A TPM3 RNASE1 EXO1 RANBP2 AMT CDK1 CYP51A1 PSAT1 CFL1 SH2D3A YARS1 ITGA2 KMT2A
THRB PTPA PTOV1 NBPF8 POU2AF1 MED28 SLC6A1 PIM2 GIPC1 SLC25A19 COG7 KHDRBS3 MEOX2 NIN RAP1B NBPF10 ATP6V0B RAD21 HHAT PGK1 UGDH XPO1 MRS2 NADK BIN1
ETFA HSD17B6 CALM3 CALM2 ADH4 CALM1 PDHX IMPA1 GDF15 RAB1A HM13 STOM HOXD13 DRD1 AURKB RSPO1 AXL FLOT1 GLUL PCNA ERCC5 TAF8 ADD1 PABPC1 AGL
DROSHA ADH1B MAT1A SLK DNM1L HSP90AA1 SOD1 TERF1 PIN1 RAP1A BPGM NMS TEF ECI1 HMX1 SLC17A7 HSP90B1 HSD17B1P1 SRF LCN2 AHCY SOS1 NTSR1 FUS

Set: meristem
A formative plant tissue usually made up of small cells capable of dividing indefinitely and giving rise to similar cells or to cells that differentiate to produce the definitive tissues and organs. (BRENDA Tissue and Enzyme Source Ontology, BTO_0000852)
